ABprpppapp
Caenorhabditis elegans, Alliance of Genome Resources curated wild-type expression

embryonic cell

Identifier: WBbt:0006484
Parent terms: is a apoptotic cell; is a embryonic cell

Genes expressed here (4):
- elt-6 (Transcription factor elt-6): (Nematoda Life Stage, in situ reporter) PMID:11532911
- egl-18 (Putative transcription factor egl-18): (Nematoda Life Stage, in situ reporter) PMID:11532911
- let-23 (Receptor tyrosine-protein kinase let-23;receptor protein-tyrosine kinase): (Nematoda Life Stage, in situ reporter) PMID:25144461
- ten-1 (EGF-like domain-containing protein;Teneurin-1;Tox-GHH domain-containing protein): (Nematoda Life Stage, in situ reporter) PMID:15936327
